GO term: toll-like receptor 3 signaling pathway
Species: Xenopus tropicalis
Database: Gene Ontology annotations
Description: The series of molecular signals initiated by a ligand binding to the endolysosomal toll-like receptor 3.
Identifier: GO:0034138
Synonyms: TLR3 signaling pathway; toll-like receptor 3 signalling pathway
Parent terms: is a endolysosomal toll-like receptor signaling pathway
Aspect: biological process
Evidence codes: IBA biological aspect of ancestor

Genes annotated directly (2):
- tnip2 (TNFAIP3 interacting protein 2): involved in, IBA
- unc93b1 (unc-93 homolog B1, TLR signaling regulator): involved in, IBA
